telomere formation via telomerase
Sus scrofa, Gene Ontology annotations

A cellular process that results in the formation of a telomere at a non-telomeric double-stranded DNA end that involves the activity of a telomerase enzyme.

Identifier: GO:0032203
Parent terms: is a telomere assembly
Aspect: biological process
Evidence codes: IEA electronic annotation

Genes annotated directly (1):
- WRAP53 (WD repeat containing antisense to TP53): involved in, IEA
